Organism: Homo sapiens
Source: Rat Genome Database disease ontology annotations
Evidence codes: IAGP association of genotype and phenotype

Genes annotated directly (1):
- TOR1A (torsin family 1 member A): IAGP from ClinVar PMID:19955557

Further genes annotated to more specific terms (3):
HPCA, THAP1, TUBB4A

Disease: Dystonia Musculorum Deformans
A condition characterized by focal DYSTONIA that progresses to involuntary spasmodic contractions of the muscles of the legs, trunk, arms, and face. The hands are often spared, however, sustained axial and limb contractions may lead to a state where the body is grossly contorted. Onset is usually in the first or second decade. Familial patterns of inheritance, primarily autosomal dominant with incomplete penetrance, have been identified. (Adams et al., Principles of Neurology, 6th ed, p1078)
Identifier: DOID:9008057
Synonyms: childhood torsion disease; dystonia deformans progressiva; Dystonias, Torsion; Idiopathic Torsion Dystonia; idiopathic torsion dystonias; Oppenheim Ziehen Disease
Parent terms: is a generalized dystonia; is a basal ganglia disease; is a Nervous System Heredodegenerative Disorders
Child terms with annotated genes: torsion dystonia 1 (1); torsion dystonia 2 (1); torsion dystonia 6 (1); torsion dystonia 4 (1)
